COR-L32
Homo sapiens, Harmonizome dataset COSMIC Cell Line Gene Mutation Profiles

cell line derived from -666 (Catalogue of Somatic Mutations In Cancer)

Set type: cell line
Association: gene-cell line associations by mutation of gene in cell line
Measurement: gene mutation by data aggregation

Genes (519):
KCNH3, EPB41L1, MYO5C, NACA, ARHGEF2, DNAJC6, SLC49A4, SULT2A1, CACNA1C, DERA, ALX4, TUBA3C, DNAH5, SDHA, NEK2, ADGRL4, TTN, ZNF479, PICK1, SLC12A7, PDLIM5, DSG1, ZBTB38, PPL, DENND2C,
RASGRF2, WDR91, MUC16, NKAIN2, TNRC18, IBSP, COL11A2, PIGR, MAPK7, OR10S1, CDKL2, COL4A2, ILDR2, RGL1, IDI2, HACE1, TACC2, FBLN5, CFAP100, DDI2, ACER1, OGDHL, COL5A3, PAX2, PTGS2,
ZIC1, HDX, DNAH10, AKR1B10, HECW2, NOL9, HTR1F, LAMP1, SNRPN, DDX51, SYCP1, PCLO, UNC79, PTBP2, PLCE1, NOVA1, SLC9A8, LMOD2, TOB1, COQ8B, ITK, ZBED4, ESRRG, NAXD, BDP1,
CLMP, ABCB5, LPP, CYP2A7P1, LHX3, ITIH1, TECPR2, DOCK8, DLG2, ZMYM6, SORL1, PTPRN2, SERPINA2, PKD1L1, ZNF343, ZSWIM5, DNAH3, TMEM139, RAE1, ZNF671, EXOG, SETDB1, TNR, GAPDHS, RRP12,
LRRIQ1, WFDC5, YIPF5, ACE2, TKTL1, DENND1A, ZNF98, TDRD7, MPP2, ADAMTS17, DYNC2H1, DNAAF11, RNF213, ASPDH, ZCCHC14, PRDM9, DRD2, OR5J2, NCAPD3, AMY2B, RECQL4, OPTC, TBX21, TCEAL3, OLIG2,
DST, IK, PTEN, TRIM49B, RPS6KA6, PARP16, FLG, EXOC7, CYLC2, GALNT15, PAPSS2, ZNF213, GPAT3, ALDH1L1, GJA8, PALD1, TDRD3, FMR1NB, ANO3, SLFN11, KDM4B, KPNA1, PCDHB7, PCDHB10, SAMD4B,
NEIL1, ZSCAN29, NPRL2, CCNT2, MYCBP2, SRRM1, ZNF804B, RABGGTB, OR5B21, FBN1, ADAMTSL1, ST8SIA5, TAGLN2, PLEKHA4, TGM6, DHRS1, OR4M1, ZNF823, IGF2R, GRM8, ZNF17, TBX18, RNF144B, EBF1, GLIPR1L1,
DCHS2, RSAD2, MATN2, ZNF730, NPL, ZNF521, BRCA2, PLXNB1, ELK4, CAPN9, SERPING1, HEATR1, ADAD1, EXD2, KAT6B, PNPLA1, TUBA3E, ENPP6, HOMEZ, RBM6, ATRNL1, CUBN, UPF1, EMC8, CCNH,
H3-5, AGO3, MGAM, CACNG3, CREBBP, REG1B, ADAMTS2, DMAC2L, CFAP58, MSRA, DPP10, ICE1, CD22, DAB1, LRRC4, LILRA6, COL14A1, FRMPD4, SBNO2, PER2, TCEAL6, SIGLEC7, AHNAK2, AP2A2, NOTCH1,
PHF2, ITGBL1, CPAMD8, SCYL1, MEIS2, BRINP2, RIPK1, OR5T1, ARSF, POU5F1B, ORC4, TAOK3, SEMA5A, LRIT1, FLYWCH2, LPCAT2, TP53, SLC45A4, CASR, NOD2, CAND2, TXNRD3, LGSN, KRT83, PTPN21,
CCT6B, STON1-GTF2A1L, CD84, PIWIL2, VILL, USH2A, USP34, DCN, LRRC37A3, OR10A4, OR8H3, ARID5A, MSH4, TNS1, RTN3, NLRP9, UBR4, ZNF556, MAGEC1, OR5F1, PHYH, CARMIL1, HELZ2, KRT7, PLCH1,
SLC33A1, GRIN3B, EDNRA, RAG2, BANF2, SLFN12, RBM15, ZNF729, SIGLEC12, RYR2, WSCD2, SYT4, NFIC, LAMA5, AMPD3, ZFYVE1, CREB5, CNN2, SP1, EPB41L3, NFE2L2, KIAA1671, POM121L2, SPMAP2, RETREG2,
GHDC, PARP4, LINC00544, ZNF33B, GRIA4, LRRK2, CHD5, ZC3H14, PCDHB8, RCC2, ZYG11A, MLYCD, TMC1, PKN2, CYP27A1, COL15A1, RB1, AASDH, GBP7, FREM1, TNIP3, STAB1, C1QTNF2, USP28, CLU,
TRIP11, LRRC45, NEO1, NAPEPLD, PTBP1, MARCHF10, ACTR3B, KRABD5, APOB, RGS12, VAV2, SPHK2, EPPK1, ISLR, CNTNAP4, IL23R, SERPINC1, MAPKAPK5, FAM135B, ZNF217, ABCB8, MARCHF1, ABI3BP, DSCAML1, CACNA2D3,
KCNU1, TRPA1, CYP2A6, SH2D7, ADCY8, FPR2, WDR81, ZMYND10, IFT122, SYT9, BICC1, COL24A1, LILRA1, TENT5C, GTF3C1, TINAG, FGA, VAV1, IGFN1, POTED, KIR2DL3, ANKRD2, QTMAN, FURIN, SLC1A7,
STK25, HSPA2, INPP4A, RHBG, HUNK, HASPIN, FLT4, ATP8A2, BRD10, CRYZL1, MYO16, NGF, NNT, AMY2A, GABRA5, RCC1L, SPR, TSPYL1, ADPRH, PTPRD, ADAMTS12, USP31, FGB, RYR3, SEMA4D,
CDH10, LAMC3, GAB1, PLPPR1, NUTM2D, ADAM15, DHX16, GPRASP3, SLC24A5, COL9A1, KIF1A, SLC27A3, TEX15, FEZF2, TARBP1, BAG2, WFS1, THSD7A, GABRB3, ZNF337, SMTN, FAR1, KRT71, DNAH11, COL5A2,
ASL, LAMA2, PCDHGA8, CHAF1A, DNAH8, SFRP1, ARHGEF15, DDX4, DOCK11, DOCK3, ADGRV1, MYH6, WWP1, ITSN1, PPP1R9A, TRIM9, ABCA8, COLGALT1, UBE4B, TRPM3, OR2G3, TMTC1, HRH1, AIF1L, GRIN2A,
ANKRD62, SYNE1, DIP2C, ST18, MN1, S100A13, LRRC43, VPS13D, SLC7A2, PCDHG@, IREB2, SSH3, TAS1R2, LRP1B, MAP2, MARF1, SACK1H, GRM6, RTEL1, IGSF3, ABCA2, NAMPTP1, SYNJ2, ATG9B, ITGAD,
HBE1, OR2AJ1, UNC5D, FAM47C, DSC3, SLC25A36, ZC3HAV1, TRIM33, RSBN1L, FHOD3, SORBS3, ZNF746, KIAA0586, KTI12, NLRC5, CACNA1E, JPH3, PRAM1, PCDHGA2, UGT2B11, FLG2, PCDHA2, PSAPL1, BCLAF1, GRID2,
NID2, TNS3, NSUN2, CFAP45, SERPINI2, ZNF266, DAPK1, RIMS4, DDR2, TMEM132B, ZNF318, RNASE9, FMN2, CCNG1, MOAP1, TSGA10IP, GRIA3, XIRP2, ATP1A3
